Disease: gastritis
Species: Mus musculus
Database: Alliance of Genome Resources disease annotations
Description: A stomach disease that is an inflammation of the lining of the stomach.
Identifier: DOID:4029
Synonyms: Gastritides
Parent terms: is a gastroenteritis; is a stomach disease
Child terms with annotated genes: eosinophilic gastroenteritis (2); bacterial gastritis (4); alcoholic gastritis (5); atrophic gastritis (7)
Evidence codes: IEA electronic annotation

Associated genes (14):
- Arpc1b (actin related protein 2/3 complex, subunit 1B): implicated via orthology, IEA based on ARPC1B (Hsa)
- Cblif (cobalamin binding intrinsic factor): implicated via orthology, IEA based on Cblif (Rno)
- Ccl2 (C-C motif chemokine ligand 2): implicated via orthology, IEA based on Ccl2 (Rno)
- Gstm1 (glutathione S-transferase, mu 1): implicated via orthology, IEA based on GSTM1 (Hsa)
- Gstm2 (glutathione S-transferase, mu 2): implicated via orthology, IEA based on GSTM1 (Hsa)
- Gstm3 (glutathione S-transferase, mu 3): implicated via orthology, IEA based on GSTM1 (Hsa)
- Gstm6 (glutathione S-transferase, mu 6): implicated via orthology, IEA based on GSTM1 (Hsa)
- Mir155 (microRNA 155): marker via orthology, IEA based on MIR155 (Hsa)
- Nfkbia (nuclear factor of kappa light polypeptide gene enhancer in B cells inhibitor, alpha): implicated via orthology, IEA based on Nfkbia (Rno)
- Nod2 (nucleotide-binding oligomerization domain containing 2): implicated via orthology, IEA based on NOD2 (Hsa)
- Ptgs2 (prostaglandin-endoperoxide synthase 2): implicated via orthology, IEA based on Ptgs2 (Rno)
- Tnf (tumor necrosis factor): implicated via orthology, IEA based on Tnf (Rno)
- Trpa1 (transient receptor potential cation channel, subfamily A, member 1): marker via orthology, IEA based on Trpa1 (Rno)
- Trpv1 (transient receptor potential cation channel, subfamily V, member 1): marker via orthology, IEA based on Trpv1 (Rno)

Further genes annotated to more specific terms (16):
Atp4b, Ccl26, Gpx2, Gsr, H2-Ab1, H2-Eb1, H2-Eb2, Il5, Il6, Jak2, Mir146, Mir375, Nos2, Pth, Ptpn11, Trem1
